Factor: dre4
Species: Drosophila melanogaster
Database: ChIP-Atlas target genes
Method: ChIP-seq peaks within 1 kb of the transcription start site, averaged over public experiments; at most 1,000 genes are listed

Genes ranked by mean peak score (1000):
ORY, CG43711, Pp1-Y1, Ubi-p63E, CG12581, unc-5, CG14903, Ste12DOR, Muc30E, SteXh:CG42398, tun, CG8249, TER94, Hsp70Ba, sick, Ste:CG33247, Ste:CG33237, alpha-Man-IIb, CG8306, CG14692, Ste:CG33243, Ste:CG33239, Ste:CG33236, smash, mtd,
Tim17b1, N, Ccz1, CG7900, Thor, CG43658, TM4SF, CG6006, CG31809, Ste:CG33238, CG33465, His4:CG33909, His4:CG33905, His4:CG33903, His4:CG33901, His4:CG33889, His4:CG33887, His4:CG33885, His4:CG33883, His4:CG31611, His3:CG33866, His3:CG33863, His3:CG33860, His3:CG33857, His3:CG33854,
His3:CG33851, His3:CG33848, His3:CG33845, His3:CG33842, His3:CG33839, His3:CG33836, His3:CG33833, His3:CG33830, His3:CG33827, His3:CG33824, His3:CG33821, His3:CG33818, His3:CG33815, His3:CG33812, His3:CG33809, His3:CG33806, His3:CG33803, His3:CG31613, Baldspot, Sarm, His2B:CG33868, Ste:CG33246, Ogdh, eEF1beta, Psi,
CG6426, Mbs, IM18, Eglp1, CG43209, CG10332, Sema1a, Asator, CG7465, CG11883, Cyp6a9, Cyp6a20, Lrch, CLIP-190, CHKov1, Diap1, tna, jet, Jon25Biii, Orai, Piezo, Acbp1, robo2, Maf1, CG31928,
RpS3A, raw, Sec61alpha, Daxx, Timp, Sesn, CG46429, ap, betaTub56D, CG7744, DnaJ-1, Orp8, Vps33B, Fur1, His2B:CG33904, His2B:CG33898, His2B:CG33896, His2B:CG33894, His2B:CG33892, His2B:CG33890, ImpL2, CG46460, CG6465, chinmo, CG43844,
InR, sgl, kek1, His1:CG33813, His1:CG31617, Act5C, Act42A, eEF1alpha1, His1:CG33864, His1:CG33849, His1:CG33846, His1:CG33843, His1:CG33840, His1:CG33837, His1:CG33801, GstE7, GstE6, Cyp4e2, Inos, CG42819, RpL21, His2B:CG33910, His2B:CG33902, His2B:CG17949, CG6966,
Ubi-p5E, Fie, Tlk, Rala, pyd, RpS27A, Ip259, ro, T48, CG13117, rgn, Hers, sta, inc, RpS11, Best1, stg, Tl, CG45544, CG11360, CG8777, Ctu1, His2A:CG33865, His2A:CG33862, His2A:CG33850,
His2A:CG33847, His2A:CG33844, His2A:CG33841, His2A:CG33838, His2A:CG33835, His2A:CG33832, rho, dl, Lk6, p23, CG7991, CG6785, CG6770, RpS20, CG17271, Unc-115a, E(spl)mbeta-HLH, CG3961, FER, CG1142, CG10887, Mnr, Dif, Ppn, Cipc,
Sirup, RpS29, CG7227, Elp6, alpha-Est10, Dic1, Hsp26, CG15784, Sumo, RpL41, RpL15, CG1092, awd, Reg-2, NaCP60E, cib, His2A:CG33829, His2A:CG33826, His2A:CG33823, His2A:CG33820, His2A:CG33817, His2A:CG33814, His2A:CG33808, His2A:CG31618, Nuak,
wnd, Hrb98DE, baf, Cka, Xbp1, Rm62, plum, GstD4, GstD3, Trx2, CG8950, Mov10, Hsp27, Psc, Pdk1, pre-mod(mdg4)-O, pre-mod(mdg4)-N, pre-mod(mdg4)-AA, Sar1, RpL5, capt, Tango14, Tdg, Pur-alpha, Marf1,
wake, emc, cic, Ste:CG33245, Ste:CG33244, yin, CG2930, Mondo, Arc1, rno, mri, tai, CG32816, CG14966, rut, CG12290, RpL37-1, trol, kuz, Tsp, B4, RpL34b, CG34117, CCDC53, pyr,
GstE3, GstD1, Esyt2, Cftr, bic, CG42268, SKIP, LanA, Hsp70Bbb, Cth, spz, CG5399, drn, Hsc70-4, CG11608, CG17646, CG3529, Df31, Ugt303B3, RpL13, Dref, lobo, CG9932, Atpalpha, by,
CG44774, Gp93, RpLP1, CG13917, CG11885, Snx17, RpS26, CG14186, Boot, CG15482, nudC, CG9674, Socs36E, His2B:CG33908, His2B:CG33906, His2B:CG33900, His2B:CG33888, His2B:CG33886, His2B:CG33884, His2B:CG33880, His2B:CG33878, His2B:CG33870, CG17681, glec, shot,
mfrn, Indy, Hmg-2, CG42788, CG42663, Ugt316A1, Sfxn2, CG32982, CG13690, Sfp26Ad, Gpdh1, CG33229, Gdap2, Su(z)2, CG30016, CG30015, Tre1, Hsc70-3, GEFmeso, Fatp3, CG42697, grh, Calr, Hsp22, CG4461,
Gdh, RpS2, Spn28Db, CG31145, Snoo, lmgB, lmgA, chn, PCB, CG17834, Hil, Eip78C, CG9945, CG11815, acs, eIF2beta, Fkbp14, Prx6c, Eip75B, spir, IP3K1, cu, Hsp110, CG12560, RpS13,
CSN8, Hsp23, Oda, tsh, scyl, eff, RpS28a, Mgat2, Axn, RpL3, CG6693, Leash, CG14696, pxb, CG3566, lawc, Ste:CG33242, Ste:CG33241, mtgo, CG8547, CG13893, Tctp, RpL30, ATPsynC, phr,
RpL29, Hsp70Bc, Men-b, CG6051, LRP1, nemy, alpha-Est9, p, CG8036, Toll-7, CG31223, Adss, CG5455, CG14757, CCT5, Pcif1, Men, CG17574, sra, spg, Bin1, Apc, RpS24, CG3732, CG46339,
CG4267, RpS9, Pdi, mod(mdg4), CG11961, alphaTub84B, Tailor, Oatp74D, shn, CG9581, CG9578, RpLP0, bnl, PAN3, CG32486, Wdr62, RpS23, nxf4, Xrp1, RpS3, Trpm, Lac, IP3K2, rost, ben,
CG1896, PRAS40, Vha55, Snx3, CG1927, Ugt302C1, CG14253, pes, mfas, GLS, CG4293, Appl, Fhos, CG8132, CG7156, 14-3-3epsilon, Pino, CG8468, Cyp309a1, Aldh, CG3625, RpS7, CG1532, Sgf29, CG9752,
CD98hc, EMC2B, Csp, CG11523, pum, Swip-1, EMC5, whd, Col4a1, SdhC, RpL10, Cyt-c1, CG13692, Nop60B, SK, Arms, CG13868, cno, Ste:CG33240, CG10177, blw, Chchd2, mino, RhoGAP18B, Mitf,
Mes2, CG10512, Chd64, kune, lace, Sf3a1, Irc, sqd, pdgy, chb, nrv1, M7BP, CG2765, mRpS21, Droj2, CG13896, Treh, RpL36A, olf413, Ran, SpdS, tsr, cindr, Samuel, CG17272,
FASN1, ppk29, eEF5, SLC5A11, Ibf2, Ibf1, CecC, nclb, cv-2, Tsp42Ee, Tsp42Ed, CG34054, spin, CG7130, AsnS, lola, for, tefu, CHES-1-like, CG42346, Mrp4, Usp47, CG9003, Trf2, Rsbp15,
CG4860, CDase, CG42238, msi, Fer2LCH, Dyrk2, PheRS-m, Atf3, zip, uzip, Oatp30B, Oat, Gp150, CG11076, ATPsynbeta, Surf1, mRpS17, CG1607, RpL18, Neos, Pgd, Hsc70-5, CG8531, CG6231, CG1416,
Nepl8, SCaMC, kay, Ssk, CG33170, CG33169, CAHbeta, Rcd2, sea, fabp, CG12316, Pfdn4, rempA, Uba1, Tspo, Ppa, CG42846, Tep4, RhoL, RpS5a, Pde11, CG6073, CG2225, CG14321, step,
DIP-epsilon, CG13982, fray, CaBP1, CG7694, CG4390, CG30089, Rlip, RpL26, CG5346, cue, Psa, CG31075, stx, ras, CG31743, CG2865, galectin, bab2, Gbs-70E, ush, RpL7, Klp64D, Dis3, Rrp5,
fz2, CG8157, CG15399, zpg, Rexo5, CG34347, mrj, kl-5, cnc, wun, dati, Pect, CG16972, Anp, CG5853, fand, CG6191, CG45088, ec, CG34228, mthl4, kst, Drsl6, CG30428, rgr,
eEF2, Lnpk, Cul2, CG6126, CG31287, MRP, CG42674, CG1146, pelo, hoip, Tis11, Tina-1, Pka-C1, Ripalpha, Gli, Fit1, CG14995, ball, Pepck1, His2Av, CG45087, NUCB1, Cnx99A, mbf1, SmB,
Sf3b3, Prosalpha6, Npc2b, Npc1a, CG5608, Bcs1, RabGGTa, RpL24, Pcyt1, CG32313, Nrt, Gadd45, bin3, CG16736, Fer1HCH, Dad, Vha68-2, Cam, CPT2, ACOX1, CG13631, RpL23, Dgp-1, CG3902, CG13531,
kra, gish, CG15097, CG15082, prage, Fuca, Dpm3, CG11714, Pgk, Bacc, RpL10Ab, Galphai, CG10348, CG32797, CG30195, CG2852, Arf1, zormin, ZnT41F, p38b, CG9008, Lint-1, Lasp, Dab, CG43954,
kraken, MFS15, CG5953, CG4291, CG31729, fra, caps, RpL23A, Ald1, ps, boca, Vps13, Rpe, CG3808, stck, Prosbeta2, nuf, nan, mgl, crc, chk, CG45092, RpL27A, mab-21, Pli,
Myd88, Fkbp12, nvy, Tgi, E2f1, Ntf-2, CG3408, SMC1, Hsp68, CG6000, CG3164, CG18545, ctp, Not3, sut1, slv, mub, RpL18A, MESR4, glob1, edl, RpS30, udd, RpS21, CG5885,
CG3104, CG2991, Cyt-c-p, Idgf6, blot, Tsp42Ef, RpL27, betaTub60D, Shmt, CG3726, mms4, Vha16-1, Nop10, CG42260, CG12935, Pen, CG13694, Bsg, Spf45, Tapdelta, jvl, psq, His4:CG33899, His4:CG33897, His4:CG33895,
His4:CG33893, His4:CG33891, CG7231, ced-6, Fis1, Cpr73D, Hsp70Bb, CG10527, Trl, CG42507, dos, RpL8, His2B:CG33882, Cks85A, zfh1, VhaM9.7-b, COX8, CG6791, Pkn, CG3009, bsk, Ror, Hnf4, CG31886, CG31717,
Idgf3, CCT8, miple2, His4:CG33881, His4:CG33879, His4:CG33877, GstD9, Uev1A, Membrin, pkaap, eRF3, crp, Septin1, SC35, hid, Ndf, Mekk1, CG14411, Kah, His2B:CG33876, His2B:CG33874, His2B:CG33872, CG10365, Atet, His4:CG33869,
CG8026, CG45085, Phb2, CG6665, Acsx1L, CG33919, CG33307, Bka, wdp, mam, bmm, Tdrd3, scf, CG15517, CG13561, oaf, Slh, Sin3A, EcR, RpLP2, Irk1, CG13306, cact, Cortactin, dmGlut,
CG11267, Pax, CG1077, kud, Zcchc7, CG46385, CG4598, CG3842, mfr, Tsp66E, Pvr, CG11095, CG17230, RpL40, CG3702, SNF4Agamma, Hipk, CG31038, Frl, CG13484, srp, His2A:CG33859, His2A:CG33856, His2A:CG33853, GlcAT-S,
RpL13A, His4:CG33875, His4:CG33873, His4:CG33871, fru, Pep, Mocs1, Manf, Hr39, PolQ, CG6310, CG31626, CG14879, CG13085, Alp12, Ttc7, ver, eIF3k, Gcn5, eIF3d1, cora, MESK2, Cul4, aus, bun,
Ubc84D, Spec2, Sc2, Capr, CG9399, Dph4, CG14982, CG10863, Top1, Ae2, Nacalpha, CG9436, CG31523, Stip1, CG11357, CG10962, CG9098, CG13912, Cpsf6, p130CAS, blanks, CG13384, subdued, Rtnl1, Non1,
GramD1B, CG7650, CenG1A, wun2, mbl, SmD3, PCNA, foxo, mbc, ken, dco, Nup98-96, Gs1l, Meltrin, Cox17, Dbct, CG15027, U2af38, Su(var)2-HP2, Sec61beta, RpS25, CG4820, CG14676, Myc, CG34200,
mts, Rack1, Cndp2, CG9743, CG9030, CG43346, sqz, CG14095, dally, UQCR-Q, Hsp83, GstD11, CG34250, CG10063, LanB2, Gyc76C, CG42637, Spn28Dc, SecS, Schip1, Cox10, wts, unc-13, dj-1beta, Pka-R2
